# MIDODRINE

Organism: Homo sapiens
Source: Harmonizome dataset DGIdb Drug Targets 2026
Set type: drug
Association: protein-drug associations by data aggregation and curation
Measurement: association by data aggregation

An aromatic ether that is 1,4-dimethoxybenzene which is substituted at position 2 by a 2-(glycylamino)-1-hydroxyethyl group. A direct-acting sympathomimetic with selective alpha-adrenergic agonist activity, it is used (generally as its hydrochloride salt) as a peripheral vasoconstrictor in the treatment of certain hypotensive states. The main active moiety is its major metabolite, deglymidodrine. (Chemical Entities of Biological Interest Ontology, CHEBI_6933)

Genes (8):
ADRA1B, ADRA1A, ADRA1D, CYP2C9, CYP2C19, CYP1A2, CYP2D6, CYP3A4

Link: https://dgidb.org/results?searchType=drug&searchTerms=MIDODRINE
